IgA vasculitis
Xenopus laevis, Alliance of Genome Resources disease annotations

A hypersensitivity vasculitis that is characterized by purpura (purplish plaques), arthralgia, gastrointestinal upset, and/or glomerulonephritis, and may be related to increased immune response following an infection.

Identifier: DOID:11123
Synonyms: allergic purpura; Anaphylactoid Purpura; autoimmune purpura; Hemorrhagic Vasculitis; Henoch Purpura; Henoch-Schoenlein purpura
Parent terms: is a purpura; is a vascular hemostatic disease; is a hypersensitivity vasculitis
Evidence codes: IEA electronic annotation

Associated genes (12):
- ace.L (angiotensin I converting enzyme L homeolog): implicated via orthology, IEA based on ACE (Hsa)
- agt.L (angiotensinogen L homeolog): implicated via orthology, IEA based on AGT (Hsa)
- agt.S (angiotensinogen S homeolog): implicated via orthology, IEA based on AGT (Hsa)
- cd86.L (T-lymphocyte activation antigen CD86 L homeolog): implicated via orthology, IEA based on CD86 (Hsa)
- cd86.S (T-lymphocyte activation antigen CD86 S homeolog): implicated via orthology, IEA based on CD86 (Hsa)
- hmox1.L (heme oxygenase 1 L homeolog): marker via orthology, IEA based on HMOX1 (Hsa)
- hmox1.S (heme oxygenase 1 S homeolog): marker via orthology, IEA based on HMOX1 (Hsa)
- igf1.L (insulin like growth factor 1 L homeolog): marker via orthology, IEA based on IGF1 (Hsa)
- igf1.S (insulin like growth factor 1 S homeolog): marker via orthology, IEA based on IGF1 (Hsa)
- kng1.L (kininogen 1 L homeolog): marker via orthology, IEA based on KNG1 (Hsa)
- kng1.S (kininogen 1 S homeolog): marker via orthology, IEA based on KNG1 (Hsa)
- plat.L (plasminogen activator, tissue L homeolog): marker via orthology, IEA based on PLAT (Hsa)
